microRNA set: GO0044257 cellular protein catabolic process
Species: Homo sapiens
Database: miEAA, miRWalk GO mature

microRNAs (13):
hsa-miR-16-5p hsa-miR-9-5p hsa-miR-93-5p hsa-miR-98-5p hsa-miR-484 hsa-miR-15b-5p hsa-miR-29c-3p hsa-miR-30c-5p hsa-miR-503-5p hsa-miR-320a-3p hsa-miR-339-5p hsa-miR-26b-5p hsa-miR-29a-3p
